Set: PMC6562601 F1
Species: Homo sapiens
Database: Enrichr library PFOCR Pathways 2023
Study: PMC6562601
Set type: genes read from a pathway figure of a published paper
Resource: https://pfocr.wikipathways.org/

Genes (12):
ADSL ADSS2 APRT ATIC CAD DHODH GART GMPS PAICS PFAS PPAT UMPS
